TG(20:3(5Z,8Z,11Z)/20:5(5Z,8Z,11Z,14Z,17Z)/22:5(7Z,10Z,13Z,16Z,19Z))
Homo sapiens, Harmonizome dataset HMDB Metabolites of Enzymes

Link: http://www.hmdb.ca/metabolites/HMDB51352
Set type: metabolite
Association: protein-metabolite associations by manual literature curation
Measurement: association by literature curation

Genes (34):
LIPF, APOE, APOA4, LIPC, LIPE, MTTP, APOA1, PNLIPRP1, CETP, PNPLA4, P4HB, MOGAT2, LPL, MOGAT1, APOB, SLC27A1, CPT1A, PNLIP, CD36, CPT2, LIPG, APOC3, PLB1, DGAT2, PNPLA3,
CES1, DGAT1, CEL, LIPA, APOA5, MGLL, PNLIPRP2, MOGAT3, CPT1B
